# carbohydrate phosphorylation

Organism: Canis lupus familiaris
Source: Gene Ontology annotations
Aspect: biological process
Evidence codes: IEA electronic annotation

The process of introducing a phosphate group into a carbohydrate, any organic compound based on the general formula Cx(H2O)y.

Genes annotated directly: involved in, IEA (11):
FGGY, GALK1, GCK, GNPTAB, HK1, HK2, HK3, HKDC1, POMK, RBKS, TKFC

Identifier: GO:0046835
Parent terms: is a carbohydrate metabolic process; is a phosphorylation
